Organism: Mus musculus
Source: MSigDB 2026.2.Mm, Mammalian Phenotype Ontology

Members (20):
- Adora3 (adenosine A3 receptor)
- C3 (complement component 3)
- Ccr2 (C-C motif chemokine receptor 2)
- Cd300lb (CD300 molecule like family member B)
- Cd44 (CD44 antigen)
- Colec11 (collectin sub-family member 11)
- Cx3cr1 (C-X3-C motif chemokine receptor 1)
- Gucy2g (guanylate cyclase 2g)
- Il1r1 (interleukin 1 receptor, type I)
- Mep1b (meprin 1 beta)
- Mir21a (microRNA 21a)
- Myd88 (myeloid differentiation primary response gene 88)
- Nos2 (nitric oxide synthase 2, inducible)
- Parp1 (poly (ADP-ribose) polymerase family, member 1)
- Serpina3k (serine (or cysteine) peptidase inhibitor, clade A, member 3K)
- Smad3 (SMAD family member 3)
- Thbs1 (thrombospondin 1)
- Tlr2 (toll-like receptor 2)
- Tlr4 (toll-like receptor 4)
- Wdr83 (WD repeat domain containing 83)

Gene list: MP_DECREASED_SUSCEPTIBILITY_TO_KIDNEY_REPERFUSION_INJURY
a diminished likelihood or extent of damage to the kidney when the blood supply is restored after a period of ischemia
Exact source: MP:0004042
